Organism: Danio rerio
Source: FishEnrichr library GO Biological Process 2018
Set type: genes annotated to a Gene Ontology biological process

Genes (10):
- apoc2 (apolipoprotein C2)
- apoa1a (apolipoprotein A1a)
- mttp (microsomal triglyceride transfer protein)
- apoa1b (apolipoprotein A1b)
- si:dkey-7f3
- zgc:162608 (zgc:162608)
- apoea (apolipoprotein Ea)
- apoa4b
- apoeb (apolipoprotein Eb)
- apoa4a (apolipoprotein A4 a)

Set: lipoprotein metabolic process (GO:0042157)
